Organism: Mus musculus
Source: miEAA, GO Annotations indirect mature

microRNAs (10):
mmu-miR-10a-5p mmu-miR-10b-5p mmu-miR-17-5p mmu-miR-200b-3p mmu-miR-200c-3p mmu-miR-20a-5p mmu-miR-339-5p mmu-miR-374c-5p mmu-miR-429-3p mmu-miR-7b-5p

microRNA set: peptidyl-proline dioxygenase activity (GO:0031543)
